# ZNF20 (zinc finger protein 20)

Organism: Homo sapiens
Source: ChEA3 tissue library, other lower GI
Content: genes co-expressed with the factor in samples of this tissue

Co-expressed genes (300):
MRPL19, CFL1P2, METTL8, RP11-372E1.1, TDG, FETUB, CRYGS, RPS15AP10, ZFP14, GTPBP8, ACTR3B, OXSM, FANCF, ZC2HC1A, RP11-578F21.3, PCDHGA6, PCBD2, RP11-587D21.1, CCDC77, GALP, ZBED11, C18orf32, LANCL3, NMRK1, RP11-87C12.2,
RP11-64C12.3, CLHC1, GAD1, DCLRE1C, ZNF321P, ZNF681, GPALPP1, CCDC160, RP11-318A15.7, USP29, CDNF, TCEA1, MTND1P8, OTUD6B, ZNF98, MESP1, CLDN22, ZNF302, TDRD12, CCDC110, DNAJC25, CCT6A2P, CTD-2301A4.3, CEP57L1, RAMAC,
GTF2IP23, LARP7, AC004980.7, OR7A17, ZNF100, ZNF880, ZNF250, TRIML2, PPP2R3C, COIL, ZNF391, BRAFP1, COA5, SANBR, SDAD1, MNAT1, ZCCHC10, CCDC38, OR5G3, CRIPTO, MINAR2, IFT88, GTF2H5, CHCHD7, CRPPA,
MIGA1, SLC36A3, EXOC1, PCGF6, DLX6, C1orf50, EXOC6, FCF1, LL0XNC01-131B10.2, FAM204A, THAP1, DGKE, RLIG1, EFCAB12, DEPDC4, ZNF749, AGBL3, NME5, RMDN1, RSKR, MDS2, IER3IP1, NBR2, MALSU1, RP11-503N18.5,
CEP162, DBR1, POLD3, CACYBP, FRRS1, DDX11L5, PPIL3, RD3, ALG11, CWC22, GTF2E1, ZNF492, SGO2, METTL25, CLEC18B, MTRNR2L5, RSBN1, SFTA2, ZNF667, RP11-90O23.1, FRG2, USP9YP4, GAPDHP58, GPAA1P1, ZNF969P,
RP11-313J2.1, RHEBL1, ZNF714, OAZ3, CHMP2B, RP11-77K12.1, RP11-578F21.1, DHODH, ZNF790, TVP23CP1, CTAGE15, ZNF660, EIF3EP2, ECT2L, DSTNP2, ZNF85, UTP23, MRPS17, ZNF502, LIMS3, ZNF555, SVIP, MTREX, MUC7, EFCAB10,
PREPL, PERM1, MTND4P29, HSD17B7, MRPS28, AKAP5, ZNG1F, GPATCH2, RPS18P1, RPL23AP95, MCTS2, HMGB1P29, KLHL14, RP11-460N20.4, GAPDHP38, RPAP3, ATG14, OR7E162P, TMEM187, SFT2D1, RSBN1L, FBXO36, RP13-198D9.4, IL10, RPL7P23,
EXOC5P1, TRIM75, DMRTA1, POPDC3, YY2, TDRD1, CHAC2, TIMM8A, RBMX, RP11-1217F2.1, ZNF570, ZNF713, ZNF606, TRMT10A, PMS2P6, SFXN2, TUBGCP5, YTHDC1, THAP5, IRAK1BP1, NEK2, FOXA2, EEF1E1, RP11-255B23.1, C12orf76,
TBCCD1, ZNF527, CYP3A43, HOXB1, GAPDHP28, IFT25, VPS29, KRR1, CTB-134H23.3, FBXO22, ZSCAN31, RIPK2, FABP3, RPP30, LINS1, CCDC141, TAF1D, CTD-2583A14.10, CDC40, PRR34, THAP10, FZD3, ENDOV, RP11-609L3.1, MTND1P22,
MAGOHB, UQCC6, CEP290, LRRC69, RGS7BP, DNAI4, IMMP1L, SMNDC1, SREK1IP1, APOOL, ZNF280B, MTATP8P2, OR51E1, SUB1, GPLD1, DRC9, CUL5, NSMCE2, PIGP, GNRH1, ODAD2, PPM1K, ZNF563, NDUFAF4, A2ML1,
FAM217A, ZNF93, FRA10AC1, MCTS1, ZNF726, TRIM13, FREY1, POMP, ZBED8L, TLCD5, AASDH, NUCB2, IAH1, SPATA17, KBTBD3, RP5-874C20.8, ZNF826P, SETD9, EPC1, FAAH2, CMC1, ANKRA2, MKRN2OS, CENPQ, IFT81,
DYNC1LI1, ERLEC1, C5orf24, GSTCD, SH3TC2, GZMM, GTF3C6, NPHP1, SKA1, MTND6P4, CRIPT, CPAP, NKAP, RIMS2, SCGB1D1, FTH1P4, SCGB2A1, VCF1, OR5G5P, GGCT, GKAP1, KLLN, TUBD1, MTND6P22, LPAR4
